GO term: glutamine-tRNA ligase activity
Species: Candida albicans SC5314
Database: Gene Ontology annotations
Description: Catalysis of the reaction: ATP + L-glutamine + tRNA(Gln) = AMP + diphosphate + L-glutaminyl-tRNA(Gln).
Identifier: GO:0004819
Synonyms: glutaminyl-tRNA synthetase activity
Parent terms: is a aminoacyl-tRNA ligase activity
Aspect: molecular function
Evidence codes: IBA biological aspect of ancestor; IDA direct assay

Genes annotated directly (1):
- GLN4 (glutamine--tRNA ligase): enables, IDA PMID:38402621; IBA
